Gene list: embryonic axis specification (GO:0000578)
Species: Caenorhabditis elegans
Database: WormEnrichr library GO Biological Process 2018
Set type: genes annotated to a Gene Ontology biological process

Genes (17):
- apx-1 (Anterior pharynx in excess protein 1;Delta-like protein;EGF-like domain-containing protein)
- cap-2 (F-actin-capping protein subunit beta)
- cdk-1 (Cyclin-dependent kinase 1)
- cul-2 (Cullin-2)
- cyb-2.1 (G2/mitotic-specific cyclin-B)
- cyb-2.2 (Cyclin N-terminal domain-containing protein)
- elc-1 (Elongin-C)
- emb-30 (Abnormal embryogenesis protein 30)
- gpa-16 (Guanine nucleotide-binding protein alpha-16 subunit)
- math-33 (Ubiquitin carboxyl-terminal hydrolase 7)
- nop-1 (Pseudocleavage protein nop-1)
- pam-1 (Puromycin-sensitive aminopeptidase)
- rbx-1 (RING-box protein 1)
- src-1 (Tyrosine protein-kinase src-1)
- T05H10.1 (Ubiquitin carboxyl-terminal hydrolase 47)
- usp-46 (Ubiquitin carboxyl-terminal hydrolase 46)
- zyg-11 (Early embryogenesis protein zyg-11)
